# GOBP_NEGATIVE_REGULATION_OF_HYDROLASE_ACTIVITY

Organism: Mus musculus
Source: MSigDB 2026.2.Mm, GO biological process

negative regulation of hydrolase activity

Members (77):
Grn, Serpina1e, Serpina1b, Serpinb13, Pecam1, Tmem132c, Ttc8, Egln1, Spry2, Serpinb1c, Apoa2, Amot, Apoa1, Spink1, Angptl8, Bag4, Chp1, Gapdh, Rrp1b, Epm2a, Serpina1d, Adcyap1, Tsc1, Prkcz, Atp5if1,
Por, Crb2, Stfa1, Serpine1, Spry1, Rcc2, Rgn, Arrb2, Fetub, Lrrk2, Ptprn2, Bbs4, Spink5, Mmp2, Plxnb3, Angptl4, Timp1, Stfa2, Serpinb1b, Serpinb8, Serpinb1a, Eppin, Ecm1, Mkks, Mast3,
Cast, Usp17le, A2m, Gpsm1, Spock3, Arfgef1, Renbp, Tmem225, Nos1, Dab2ip, Arl2, Serpine2, Plin5, Lrch1, Sh3bp4, Tmed2, Arpp19, Slc27a4, Lepr, Serpina1a, Nos3, Spink2, Uri1, Rap1gds1, Arrb1,
Timp2, Spink6

Exact source: GO:0051346
